Organism: Homo sapiens
Source: miEAA, GO Annotations indirect mature

microRNAs (309):
hsa-miR-7-5p, hsa-miR-522-3p, hsa-miR-4418, hsa-miR-4694-3p, hsa-miR-19b-3p, hsa-miR-4779, hsa-miR-579-3p, hsa-miR-124-3p, hsa-miR-6787-5p, hsa-miR-520h, hsa-miR-411-3p, hsa-miR-92a-3p, hsa-miR-130b-3p, hsa-miR-144-3p, hsa-miR-20b-5p, hsa-miR-301a-3p, hsa-miR-4699-3p, hsa-miR-125a-3p, hsa-miR-1908-5p, hsa-miR-155-5p, hsa-miR-4480, hsa-miR-548ah-5p, hsa-let-7a-5p, hsa-miR-4499, hsa-miR-5011-5p,
hsa-miR-548a-3p, hsa-miR-4720-5p, hsa-miR-498-5p, hsa-miR-337-3p, hsa-miR-920, hsa-miR-4498, hsa-miR-140-5p, hsa-miR-424-5p, hsa-miR-1298-5p, hsa-miR-6780a-3p, hsa-miR-545-5p, hsa-miR-944, hsa-miR-6865-5p, hsa-miR-4723-5p, hsa-miR-194-5p, hsa-miR-203a-3p, hsa-miR-5591-5p, hsa-miR-548e-3p, hsa-miR-4796-3p, hsa-miR-4500, hsa-miR-663a, hsa-let-7f-5p, hsa-miR-3646, hsa-miR-218-5p, hsa-miR-301b-3p,
hsa-miR-670-3p, hsa-miR-6886-3p, hsa-miR-196a-5p, hsa-miR-5584-3p, hsa-miR-211-5p, hsa-miR-448, hsa-miR-212-3p, hsa-miR-424-3p, hsa-miR-6890-3p, hsa-miR-4999-5p, hsa-miR-4275, hsa-miR-3908, hsa-miR-93-5p, hsa-miR-3124-3p, hsa-miR-3622b-5p, hsa-miR-221-5p, hsa-miR-4484, hsa-miR-4530, hsa-miR-6838-5p, hsa-miR-6832-3p, hsa-miR-22-5p, hsa-miR-592, hsa-miR-17-5p, hsa-miR-548b-3p, hsa-miR-6827-5p,
hsa-miR-423-3p, hsa-miR-1228-3p, hsa-miR-4761-5p, hsa-miR-6752-3p, hsa-let-7i-5p, hsa-let-7e-5p, hsa-miR-6807-3p, hsa-miR-561-3p, hsa-miR-597-5p, hsa-miR-3129-3p, hsa-miR-4311, hsa-miR-185-3p, hsa-miR-152-3p, hsa-miR-18a-3p, hsa-miR-7106-5p, hsa-miR-30a-5p, hsa-miR-3609, hsa-miR-548ax, hsa-miR-4718, hsa-miR-8073, hsa-miR-328-3p, hsa-miR-6825-5p, hsa-miR-548g-5p, hsa-miR-6826-3p, hsa-miR-744-5p,
hsa-miR-5008-5p, hsa-miR-3132, hsa-miR-6504-3p, hsa-miR-4495, hsa-miR-320a-3p, hsa-miR-548f-3p, hsa-miR-10b-5p, hsa-miR-3973, hsa-miR-532-3p, hsa-miR-526b-3p, hsa-miR-146b-3p, hsa-miR-520g-3p, hsa-miR-3620-3p, hsa-miR-548aj-5p, hsa-let-7d-5p, hsa-miR-4295, hsa-miR-34a-5p, hsa-miR-6891-5p, hsa-miR-98-5p, hsa-miR-3120-3p, hsa-miR-4673, hsa-miR-6802-5p, hsa-miR-7844-5p, hsa-miR-764, hsa-miR-15b-5p,
hsa-miR-219b-3p, hsa-miR-5698, hsa-miR-520c-3p, hsa-miR-3927-3p, hsa-miR-4645-5p, hsa-miR-342-3p, hsa-miR-509-3-5p, hsa-miR-5093, hsa-miR-197-5p, hsa-miR-3621, hsa-miR-3180-5p, hsa-miR-4277, hsa-miR-7854-3p, hsa-miR-4300, hsa-miR-4463, hsa-miR-101-3p, hsa-miR-455-3p, hsa-miR-125b-5p, hsa-miR-29a-3p, hsa-miR-5011-3p, hsa-miR-4776-3p, hsa-miR-3924, hsa-miR-190a-3p, hsa-miR-217-5p, hsa-miR-3688-3p,
hsa-miR-3672, hsa-miR-106b-5p, hsa-miR-10a-5p, hsa-miR-2681-5p, hsa-miR-346, hsa-miR-16-5p, hsa-miR-7702, hsa-miR-6726-5p, hsa-miR-1226-3p, hsa-miR-548f-5p, hsa-miR-3934-5p, hsa-miR-6502-3p, hsa-miR-4762-3p, hsa-miR-17-3p, hsa-miR-5696, hsa-miR-1255a, hsa-miR-874-3p, hsa-miR-151a-3p, hsa-miR-6090, hsa-miR-361-5p, hsa-miR-1233-5p, hsa-miR-6864-3p, hsa-miR-6073, hsa-miR-4650-3p, hsa-miR-19a-3p,
hsa-miR-6077, hsa-miR-6815-5p, hsa-miR-4446-5p, hsa-miR-324-3p, hsa-miR-484, hsa-miR-4508, hsa-miR-548t-5p, hsa-miR-3192-3p, hsa-miR-490-5p, hsa-miR-1255b-5p, hsa-miR-548ao-5p, hsa-miR-20a-5p, hsa-miR-302d-5p, hsa-let-7g-3p, hsa-miR-567, hsa-miR-4755-5p, hsa-miR-519c-3p, hsa-miR-4733-3p, hsa-miR-4511, hsa-miR-202-3p, hsa-miR-298, hsa-miR-548aw, hsa-miR-548ar-3p, hsa-miR-1468-3p, hsa-miR-6887-3p,
hsa-miR-3666, hsa-miR-3662, hsa-miR-519d-3p, hsa-miR-379-3p, hsa-miR-302b-5p, hsa-miR-3667-3p, hsa-miR-202-5p, hsa-miR-6870-5p, hsa-miR-1238-3p, hsa-miR-505-3p, hsa-miR-3173-5p, hsa-miR-4276, hsa-miR-497-5p, hsa-miR-6749-3p, hsa-miR-106a-5p, hsa-miR-664b-3p, hsa-miR-32-5p, hsa-miR-6744-5p, hsa-miR-132-3p, hsa-miR-676-5p, hsa-miR-4458, hsa-miR-1276, hsa-miR-3606-5p, hsa-miR-5001-5p, hsa-miR-5582-3p,
hsa-miR-199a-5p, hsa-miR-1913, hsa-miR-6831-5p, hsa-miR-548c-3p, hsa-miR-513b-5p, hsa-miR-3937, hsa-miR-20a-3p, hsa-miR-454-3p, hsa-miR-548ad-3p, hsa-miR-153-3p, hsa-miR-1260b, hsa-miR-4709-3p, hsa-miR-1911-3p, hsa-miR-423-5p, hsa-miR-623, hsa-miR-3185, hsa-miR-605-5p, hsa-miR-4773, hsa-miR-148b-3p, hsa-miR-509-5p, hsa-miR-548az-5p, hsa-miR-222-3p, hsa-miR-6792-3p, hsa-miR-5584-5p, hsa-miR-4282,
hsa-miR-551b-5p, hsa-miR-1264, hsa-miR-5006-3p, hsa-miR-143-5p, hsa-miR-4492, hsa-miR-583, hsa-miR-4695-5p, hsa-miR-21-5p, hsa-miR-6795-3p, hsa-miR-765, hsa-miR-149-5p, hsa-let-7a-2-3p, hsa-miR-4795-5p, hsa-miR-148a-3p, hsa-miR-4799-3p, hsa-miR-297, hsa-miR-335-5p, hsa-let-7g-5p, hsa-miR-6881-3p, hsa-miR-5588-5p, hsa-miR-4704-3p, hsa-miR-548x-5p, hsa-miR-3184-5p, hsa-miR-6778-5p, hsa-let-7b-5p,
hsa-miR-7111-5p, hsa-miR-5583-5p, hsa-miR-4781-5p, hsa-miR-634, hsa-miR-4786-5p, hsa-miR-7111-3p, hsa-miR-1537-5p, hsa-miR-519a-3p, hsa-miR-7976, hsa-miR-15a-5p, hsa-miR-656-5p, hsa-miR-1229-5p, hsa-miR-6069, hsa-miR-6799-3p, hsa-miR-3173-3p, hsa-miR-195-5p, hsa-miR-4691-5p, hsa-miR-519b-3p, hsa-miR-762, hsa-miR-204-5p, hsa-miR-500a-5p, hsa-miR-4698, hsa-miR-4735-5p, hsa-miR-938, hsa-miR-130a-3p,
hsa-miR-199a-3p, hsa-miR-224-3p, hsa-miR-192-3p, hsa-miR-548az-3p, hsa-miR-545-3p, hsa-miR-129-5p, hsa-miR-92b-3p, hsa-let-7c-5p, hsa-miR-4436b-5p

microRNA set: negative regulation of long-term synaptic potentiation (GO:1900272)
